GO term: DNA-templated transcription termination
Species: Danio rerio
Database: Gene Ontology annotations
Description: The completion of transcription: the RNA polymerase pauses, the RNA-DNA hybrid dissociates, followed by the release of the RNA polymerase from its DNA template.
Identifier: GO:0006353
Synonyms: DNA-dependent transcription, termination; DNA-templated transcription, termination; termination of DNA-dependent transcription; termination of transcription, DNA-dependent
Parent terms: is a RNA biosynthetic process; part of DNA-templated transcription
Child terms with annotated genes: termination of RNA polymerase I transcription (4); termination of RNA polymerase II transcription (2); termination of RNA polymerase III transcription (1)
Aspect: biological process
Evidence codes: IEA electronic annotation

Genes annotated directly (1):
- ttf2 (transcription termination factor, RNA polymerase II): involved in, IEA

Further genes annotated to more specific terms (7):
- cavin1a (caveolae associated protein 1a)
- polr2a (RNA polymerase II subunit A)
- polr3b (polymerase (RNA) III (DNA directed) polypeptide B)
- ssu72 (SSU72 homolog, RNA polymerase II CTD phosphatase)
- ttf1.4 (transcription termination factor 1, tandem duplicate 4)
- ttf1.5 (transcription termination factor 1, tandem duplicate 5)
- ttf1.6 (transcription termination factor 1, tandem duplicate 6)
